Organism: Bos taurus
Source: Gene Ontology annotations
Aspect: molecular function
Evidence codes: IEA electronic annotation

Genes annotated directly (1):
- CCL5 (C-C motif chemokine ligand 5): enables, IEA

GO term: chemokine receptor antagonist activity
Interacts with chemokine receptors to reduce the action of a chemokine.
Identifier: GO:0046817
Parent terms: is a receptor antagonist activity
